# familial combined hyperlipidemia

Organism: Mus musculus
Source: Rat Genome Database disease ontology annotations
Evidence codes: IAGP association of genotype and phenotype; ISO sequence orthology

A type of familial lipid metabolism disorder characterized by a variable pattern of elevated plasma CHOLESTEROL and/or TRIGLYCERIDES. Multiple genes on different chromosomes may be involved, such as the major late transcription factor (UPSTREAM STIMULATORY FACTORS) on CHROMOSOME 1.

Genes annotated directly (16):
- Alpl (alkaline phosphatase, liver/bone/kidney): ISO PMID:16336518
- Apoc3 (apolipoprotein C-III): IAGP PMID:15863838; ISO PMID:9062353
- Usf1 (upstream transcription factor 1): ISO from CTD; ISO from ClinVar
- Apoe (apolipoprotein E): ISO PMID:12915220; ISO PMID:17127808
- Apob (apolipoprotein B): ISO from ClinVar PMID:10208479; ISO from ClinVar PMID:1431583; ISO PMID:16797745; 6 more
- Serpine1 (serine (or cysteine) peptidase inhibitor, clade E, member 1): ISO PMID:18417194
- Tlr2 (toll-like receptor 2): ISO PMID:26497845 | treatment, ISO PMID:26497845
- Hnf4a (hepatic nuclear factor 4, alpha): ISO PMID:18340007
- Apoa2 (apolipoprotein A-II): ISO PMID:12738753
- Add1 (adducin 1): ISO PMID:11775124
- Tlr4 (toll-like receptor 4): ISO PMID:26497845 | treatment, ISO PMID:26497845
- Thbd (thrombomodulin): ISO PMID:15262191
- Fasl (Fas ligand): ISO from CTD PMID:15063428
- Lpl (lipoprotein lipase): ISO from CTD; ISO from OMIM; ISO from ClinVar PMID:10359734; 2 more
- Vwf (Von Willebrand factor): ISO PMID:18417194
- Lipc (lipase C, hepatic type): ISO PMID:16338252

Shown not to apply (1):
- Apoc3 : no association, ISO PMID:9812922

Identifier: DOID:13809
Synonyms: familial combined hyperlipidemias; familial multiple lipoprotein-type hyperlipidemia; FCHL; hyperbetalipoproteinemia with prebetalipoproteinemia; HYPERLIPIDEMIA, FAMILIAL COMBINED, LPL RELATED; mixed hyperlipidaemia
Parent terms: is a familial hyperlipidemia
Child terms with annotated genes: Hyperlipidemia, Combined, 1 (1)
